# mesenchymal layer of ventral pelvic urethra

Organism: Mus musculus
Source: Alliance of Genome Resources curated wild-type expression
Aspect: anatomical structure

Genes expressed here (9):
- Tbx5 (T-box 5): (TS21, RNA in situ)
- Wif1 (Wnt inhibitory factor 1): (TS22, RNA in situ)
- Kdm1a (lysine (K)-specific demethylase 1A): (TS22, RNA in situ)
- Srd5a2 (steroid 5 alpha-reductase 2): (TS22, RNA in situ)
- Axin2 (axin 2): (TS22, RNA in situ)
- Meis1 (Meis homeobox 1): (TS21, RNA in situ)
- Dnmt3b (DNA methyltransferase 3B): (TS22, RNA in situ)
- Dnmt1 (DNA methyltransferase 1): (TS22, RNA in situ)
- Dnmt3a (DNA methyltransferase 3A): (TS22, RNA in situ)

Identifier: EMAPA:31574
Parent terms: part of mesenchymal layer of pelvic urethra
